Organism: Homo sapiens
Source: Harmonizome dataset DGIdb Drug Targets 2026
Set type: drug
Association: protein-drug associations by data aggregation and curation
Measurement: association by data aggregation

Genes (10):
PDE3A, PDE3B, PDE4C, PDE4A, PDE4B, PDE4D, ADORA2B, ADORA1, ADORA3, ADORA2A

Gene list: AMINOPHYLLINE
Link: https://dgidb.org/results?searchType=drug&searchTerms=AMINOPHYLLINE
